chloride-activated potassium channel activity
Homo sapiens, Gene Ontology annotations

Enables the transmembrane transfer of a potassium cation by a channel that opens when a chloride ion has been bound by the channel complex or one of its constituent parts.

Identifier: GO:0070089
Parent terms: is a potassium channel activity; is a monoatomic ion-gated channel activity; is a ligand-gated monoatomic cation channel activity
Aspect: molecular function
Evidence codes: IDA direct assay; IEA electronic annotation; IMP mutant phenotype

Genes annotated directly (2):
- KCNT1 (potassium sodium-activated channel subfamily T member 1): enables, IEA
- KCNT2 (potassium sodium-activated channel subfamily T member 2): enables, IDA PMID:14684870; IMP PMID:29069600
